NAA50 (Homo sapiens): relations recorded in curated interaction databases

NAA50 interacts with ACE2 (BioGRID) [PMID 36057605]; ACTB (BioGRID) [PMID 34079125]; AIFM1 (BioGRID) [PMID 34079125]; ARL6IP6 (IntAct/BioGRID) [PMID 26186194, 28514442, 33961781]; ATF1 (BioGRID) [PMID 26344197]; AURKA (BioGRID) [PMID 32989298]; BCOR (BioGRID) [PMID 26687479]; BHLHE40 (IntAct/BioGRID) [PMID 25416956, 32296183]; CALML3 (BioGRID) [PMID 33961781]; CD44 (BioGRID) [PMID 33961781]; CDC34 (BioGRID) [PMID 29564676]; CDKAL1 (BioGRID) [PMID 33961781]; CDV3 (BioGRID) [PMID 26344197]; CENPM (BioGRID) [PMID 33961781]; CFTR (IntAct) [PMID 29924966]; COPS5 (BioGRID) [PMID 31950832]; CYP1A1 (IntAct/BioGRID) [PMID 26186194, 28514442, 33961781]; DIABLO (BioGRID) [PMID 32877691]; DLD (IntAct/BioGRID) [PMID 29128334]; DNAJB6 (BioGRID) [PMID 33961781]; DNAJC7 (BioGRID) [PMID 26344197]; DPPA4 (BioGRID) [PMID 26687479]; EIF1B (IntAct) [PMID 17353931]; FCGRT (BioGRID) [PMID 33961781]; FERMT2 (BioGRID) [PMID 26344197].
NAA50 interacts with FGB (IntAct/BioGRID) [PMID 28514442, 33961781]; FSD1 (BioGRID) [PMID 26186194, 33961781]; FUS (BioGRID) [PMID 26344197]; GCLC (BioGRID) [PMID 35831314]; GOLGA7 (BioGRID) [PMID 33961781]; GSX1 (BioGRID) [PMID 33961781]; HDAC6 (BioGRID) [PMID 35676659]; HNF4A (BIND) [PMID 14988562]; HNRNPD (BioGRID) [PMID 26344197]; HNRNPDL (BioGRID) [PMID 26344197]; HNRNPH1 (BioGRID) [PMID 26760575]; HNRNPL (BioGRID) [PMID 26344197]; HSD17B10 (IntAct/BioGRID) [PMID 29128334]; HSPA8 (BioGRID) [PMID 32687490]; HYPK (BioGRID) [PMID 33961781]; JMJD6 (IntAct/BioGRID) [PMID 25416956, 32296183]; JUN (IntAct) [PMID 25609649]; KCTD6 (BioGRID) [PMID 33961781]; KIFAP3 (BioGRID) [PMID 33961781]; LRRK2 (IntAct) [PMID 31046837]; LTK (IntAct/BioGRID) [PMID 35384245]; MBD5 (IntAct/BioGRID) [PMID 28514442, 33961781]; MMUT (BioGRID) [PMID 35831314]; MOK (IntAct/BioGRID) [PMID 26186194, 28514442, 33961781]; MYC (BioGRID) [PMID 29467282].
NAA50 interacts with NAA10 (IntAct/BioGRID) [PMID 16507339, 33961781]; NAA11 (BioGRID) [PMID 33961781]; NAA15 (IntAct/BioGRID) [PMID 16507339, 28514442, 33961781]; NAA16 (BioGRID) [PMID 33961781]; NANOG (BioGRID) [PMID 26687479]; NAP1L2 (BioGRID) [PMID 33961781]; NDRG1 (BioGRID) [PMID 26344197]; NIPA2 (BioGRID) [PMID 33961781]; NTNG1 (BioGRID) [PMID 33961781]; OSGEP (BioGRID) [PMID 33961781]; OTX2 (IntAct/BioGRID) [PMID 32296183]; PCGF1 (BioGRID) [PMID 26687479]; PHB2 (BioGRID) [PMID 34079125]; POU5F1 (BioGRID) [PMID 26687479]; PRELID1 (BioGRID) [PMID 33961781]; PTPN11 (IntAct) [PMID 35384245]; PTPRF (IntAct/BioGRID) [PMID 26344197, 27880917]; RNF26 (IntAct/BioGRID) [PMID 28514442, 33961781]; RPL35A (BioGRID) [PMID 33961781]; S100A3 (BioGRID) [PMID 33961781]; SELENBP1 (BioGRID) [PMID 33961781]; SERPINB5 (IntAct/BioGRID) [PMID 26186194, 28514442, 33961781]; SFXN1 (IntAct/BioGRID) [PMID 29568061, 34079125]; SNRNP27 (IntAct/BioGRID) [PMID 28514442, 33961781]; SNU13 (BioGRID) [PMID 26344197].
NAA50 interacts with SWSAP1 (IntAct) [PMID 31665741]; SYT6 (BioGRID) [PMID 33961781]; TANK (IntAct/BioGRID) [PMID 30561431]; TARS1 (BioGRID) [PMID 26344197]; TIMM8B (BioGRID) [PMID 26344197]; TIPARP (BioGRID) [PMID 35439318]; TPT1 (IntAct) [PMID 27607350]; TRAF6 (IntAct) [PMID 17353931]; TRIM67 (BioGRID) [PMID 36215168]; TSGA10IP (IntAct/BioGRID) [PMID 26186194, 28514442, 33961781]; TTK (IntAct/BioGRID) [PMID 26496610]; UBQLN1 (BioGRID) [PMID 33277362]; VSIG8 (BioGRID) [PMID 33961781]; WIF1 (BioGRID) [PMID 33961781]; ZRANB1 (BioGRID) [PMID 35944360].